Disease: familial adult myoclonic epilepsy 5
Species: Rattus norvegicus
Database: Rat Genome Database disease ontology annotations
Description: A familial adult myoclonic epilepsy characterized by onset of seizures in adolescence, followed by the development of cortical myoclonic tremor that has material basis in homozygous or compound heterozygous mutation in the CNTN2 gene on chromosome 1q32.1.
Identifier: DOID:0111691
Synonyms: early-onset epilepsy 5 with or without developmental delay; FAME5; familial cortical myoclonic tremor and epilepsy 5; familial cortical myoclonic tremor with epilepsy 5; FCMTE5
Parent terms: is a autosomal recessive disease; is a familial adult myoclonic epilepsy
Evidence codes: ISO sequence orthology

Genes annotated directly (1):
- Cntn2 (contactin 2): ISO from OMIM; ISO from ClinVar PMID:11178983
